# artery development

Organism: Macaca mulatta
Source: Gene Ontology annotations
Aspect: biological process
Evidence codes: IEA electronic annotation

The progression of the artery over time, from its initial formation to the mature structure. An artery is a blood vessel that carries blood away from the heart to a capillary bed.

Genes annotated directly: involved in, IEA (5):
HOXA1, ACVRL1, DDIT3, SCN11A, BMPR2

Further genes annotated to more specific terms (39):
TBX2 DLL4 PKD2 CHRD NGFR BMP4 APLNR JAG1 EGR2 GJA5 TFAP2B HES1 TGFB2 NKX3-1 ENG PROX1 BMPR1A EDNRA RBPJ FOXH1 SMAD7 ANGPTL3 HPGD MYLK FOXF1
STRA6 TGFBR1 ELN NOTCH1 TGFBR2 FOLR1 EDN1 SOX4 EFEMP2 NOG LDLR HEY2 LRP2 PDGFRB

Identifier: GO:0060840
Parent terms: is a blood vessel development
Child terms with annotated genes: aorta development (26); artery morphogenesis (37)
